GO term: posterior midgut development
Species: Mus musculus
Database: Gene Ontology annotations
Description: The process whose specific outcome is the progression of the posterior midgut over time, from its formation to the mature structure.
Identifier: GO:0007497
Parent terms: is a animal gross anatomical part developmental process; part of midgut development
Aspect: biological process
Evidence codes: IMP mutant phenotype

Genes annotated directly (1):
- Ednrb (endothelin receptor type B): acts upstream of or within, IMP (results in development of gut) PMID:8582288
